HP_ABNORMAL_EMBRYONIC_DEVELOPMENT
Homo sapiens, MSigDB 2026.2.Hs, Human Phenotype Ontology

Abnormal embryonic development. An anomaly in the development of the embryo, that is, of the early developmental stage of development that follows the fertilization of an egg by sperm. [PMID:32680920]

Exact source: HP:0033334

Members (12):
BTG4 CHEK1 FBXO43 IQCN NLRP7 PABPC1L PADI6 REC114 TRIP13 TUBA1C TUBA4A ZFP36L2
